Transcription factor: KMT2C (lysine methyltransferase 2C)
Organism: Homo sapiens
Source: TFLink, small- and large-scale evidence (part 2 of 3)

Targets, continued:
CAPN15, ATP6V1H, PATZ1, EPHB2, MARCHF7, TM4SF4, FBXO38, SSTR2, STOML1, NUF2, ZNF426, TMEM106B, UQCRQ, EDN1, ACCS, MYCBP, LRRC8C, C11orf86, SPC24, EDC4, PNPLA8, CELF2, ATL2, PUS10, CDC123,
KRABD4, RARB, SPIDR, SPMAP2, REEP6, COL2A1, MIDN, SPAG7, CCDC9B, SF3A1, MAX, IBA57, STXBP4, NBDY, EMD, CTNS, RPS27, DMTF1, BCCIP, DOCK4, UBE2E2, CNOT7, DHX9, SCAF11, CYB561D2,
THPO, OSTM1, COG5, P2RY6, ZNF490, WDR45B, OSBPL8, SGCB, MAT1A, CC2D1B, JMJD8, ATG2A, EARS2, MXRA7, COBLL1, OSER1, TMBIM4, RB1CC1, C2CD2L, DNAI1, CFAP77, GAPDH, CS, MCMBP, ANKRD54,
GPR155, CCDC87, CCNJ, PPP4R3B, ANKRD40, TTC8, HMGCR, NCAPG2, NPC1, GRAP2, CNNM3, AARS1, ZNRD2, FAM199X, ATP6V1A, ZNF496, OSBPL2, DCPH1, CFAP70, ZNF558, SYAP1, LACTB2, BCAT2, ASH1L, CD24,
JUN, ANKRD18B, DPAGT1, MAP3K15, ZDHHC23, SNRPB, ANP32A, C19orf47, CYSRT1, N4BP2L2, MYO18A, LEMD2, PIERCE1, TXNRD2, SLC12A2, NDUFV1, ULK1, BAG6, MTAP, STN1, ABRAXAS2, ZNF8, PTPRH, SMAP2, ERN1,
HSD11B1, NPHP3, PEX3, EP300, JUNB, C2orf92, RAD51AP2, SMG8, SESN1, CWC27, LRCH3, TMEM245, FAM86C1P, CPEB4, EME1, ZNF567, SMDT1, SLC38A7, UCP2, GCC2, TM7SF3, ITGBL1, SPAG8, M6PR, FLYWCH2,
DOK6, LIN52, SH3BGRL3, CNOT1, FBXO30, PLCB3, NNMT, CCSAP, LAMB3, EFR3B, YTHDF2, PALS1, IL4I1, ADD1, ZNF165, BCL2L2, NDUFB7, PKM, VPS39, SOCS2, TNPO1, CLTB, IBTK, CNOT9, SLC68A1,
GCLC, METTL9, B3GALNT2, SNAPC5, BPTF, ANKRD50, CNTD1, TMEM54, ZNF584, WSB2, IST1, MIB1, DMAP1, WSB1, EMILIN2, HIKESHI, ZDHHC17, PHF13, PRDM8, RNF126, SPRTN, TBX6, NGEF, GPN3, HOXC10,
MTSS1, HAUS1, C5AR1, FBXO11, RPS27L, RNF44, FAM227B, NEK2, POFUT3, PLAC9, ATRIP, TIGD5, RAB1A, ZNF417, PDIK1L, USP9X, ENC1, SLC35G6, NAB1, CYFIP1, SPATA17, CRACDL, CDKN2D, CLMB, SLC35E1,
IRF6, NXT1, OLR1, DLG5, DOK1, SYT8, TNRC18, UBXN2B, ZBTB22, RPH3AL, PPIE, MTRF1, C6orf136, CFAP92, DGLUCY, PLD2, DCBLD1, MLKL, FASTKD2, PJVK, RUNX1, MXD4, MMS22L, DGUOK, KPNA3,
ALKBH6, HECTD1, CHCHD6, TMC7, FRAT2, USP38, PTPA, GDPD5, TRIM36, INO80B, ZFYVE1, EFTUD2, GLRX5, TAF6, TMEM79, PLSCR3, ZNF566, EHD1, METAP1D, EIF1, ZNF230, RPS27A, ARF3, RPIA, C2orf81,
RAB3IL1, DENND6A, SPG11, COL14A1, LAMB1, RPN1, NACC1, RBPMS, SAMD13, TCHP, MAIP1, ATMIN, RBM15, PAX9, MAP3K20, STT3B, DEDD, PPP1R18, SHPRH, TMEM156, NUMB, GALNT11, CRB2, IDH2, RIN1,
RPL17, SLMAP, FCHO1, PLEKHH3, MON1B, TTLL7, ZFYVE21, NOSIP, LONP1, PGLYRP2, CLYBL, PICK1, FBXL13, PGAP1, CSTF1, MDH1, RAVER2, ARPC4, MIER1, DRC10, GLB1L2, CCNA2, RAB28, SPTY2D1, CIP2A,
NDST1, LRATD2, S1PR2, PRXL2C, SNX4, RHPN2, KIAA1217, ATF7-NPFF, ECI1, PPEF1, AAMP, SYTL2, WDR35, HS2ST1, RFX5, PFKFB3, RRM1, TLR1, TSLIG3C, NAA50, FGF1, MISFA, TMEM18, OGDH, OSCP1,
PRR29, UCHL1, UBOX5, NT5E, CCDC144A, FRA10AC1, KIFC2, THUMPD1, SMURF1, GRK5, PPP2R2A, NFE2L1, TGFB3, SPG21, TOMM40, SND1, MRPL34, ABCB9, SYNC, UBQLN4, KRAS, NAPRT, GTF2H3, GALNT18, PTBP1,
LRRC49, PRDX5, LRIF1, TZMP1, KRT6A, SGO2, ARL6IP5, ZNF225, CHURC1-FNTB, NDRG4, INTS15, NECTIN4, POLR1F, DHX33, SEPTIN10, CHD4, AQP5, TRIM9, ANKRD37, UROS, MFN2, NAB2, SLC24A3, DMWD, SERPINB7,
TXNL1, GALNT3, KYAT3, UBE4B, STAG2, VEZF1, ZBTB21, APOO, MED17, PPP3CA, NANOS3, ANKZF1, PLEKHG5, DNAAF6, VDAC2, ID3, RWDD3, GTF2I, NDUFV3, THAP1, YIPF2, SKA3, MMS19, VANGL2, GABPA,
ZZZ3, SMAP1, PTCD3, CARD14, COPA, COTL1, FAM167B, NFXL1, GFPT2, CTXN1, PCYOX1, DDX39A, BTBD19, CRYBG2, ACP1, TMEM184A, ZNF48, ZNF35, HSD17B4, PARD3, RAB11FIP1, PCNX4, GTF3C6, EPB42, SARAF,
CAT, ZNF493, NYAP1, TSR1, THEM6, RRAS2, TBC1D12, NCOA4, USP15, CCND1, ADPRHL1, MATCAP2, METTL16, SLC33A2, POLR2J, COPS7A, CTSH, C1QTNF6, CFAP57, ERRFI1, ZKSCAN5, CGGBP1, KCTD13, CHAMP1, IKBKE,
UBE2F, BBLN, GRB14, BMP2K, DAAM1, ZC3HAV1, RELCH, ABCB8, C18orf32, RAB27B, RSPH14, KLF10, RPS9, PCDHA12, SH3TC1, DZIP3, PHF21A, MCM9, DCAF11, RHBDD2, RARA, GIT1, MEMO1, IQUB, LANCL2,
NEMP2, PHAX, HIRA, TOR1AIP1, ATP5F1C, NSFL1C, RPRD2, DUS4L, DDAH1, FAM222B, FBXO44, STK10, YPEL5, PDE4DIP, HSPB6, GDF9, CAPNS1, CIAO2B, NUDT4B, RRP8, PTPN14, MZT2A, PPP6C, TTC28, G3BP2,
NBPF3, SUMF1, KCNIP2, CINP, SLC38A6, NAV2, CLIP4, ALDH16A1, SVOPL, PTGES3, ACOT13, ZNF181, ZNF546, FBXO46, VPS11, HMG20B, PLEKHM3, THAP6, PALB2, NEMP1, DBNL, BRD8, UBP1, PTGER4, TUBA1C,
ATF1, H2BC21, RAPGEF2, LCN2, ZNF674, RASGRP4, YY1, SCARB2, PDZD7, RFC5, LRRC14, CCDC9, UTP3, SYN1, ACVR1, IFNGR1, MSI2, MAP3K6, OXNAD1, HERPUD1, WDR5B, GLG1, ST6GALNAC2, SPCS1, MZB1,
ALG10B, NUDT12, TRMT13, YBX3, AMFR, DYNC1H1, TMEM219, VPS37A, AK7, PHPT1, SCD, MRPL40, EIF4ENIF1, ATXN1L, RBSN, CABLES2, FBXL18, PPHLN1, RUSC1, HSPB1, OLFML1, CLTA, RBBP8NL, STRA6, MAP3K14,
DYNLRB2, MBTPS1, DUT, LRRC52, SYVN1, TREX1, PIGW, PLEKHG4, RGL1, PSME3, PBX2, ISG20, CTNNA1, MPDZ, OSBPL11, CALM2, TAGLN2, PACC1, ZXDC, ITPRIP, ZNF226, FRRS1, ACAP3, STIL, RTBDN,
PGRMC2, CZIB, STX16, RMDN1, NAT9, SPAG17, RAB5B, SNRPD2, RIPK1, LETM1, ZSCAN18, CENPS-CORT, FAM174B, LRRC61, KCTD21, ZNF627, FKBP3, MSANTD3, SMIM20, IP6K2, ACYP2, BABAM1, KCNJ11, DAGLB, LZIC,
GEMIN7, UQCC5, GSS, SLC25A6, CTIF, MRPS28, CTSE, CELF3, ZNF879, DXO, IQCC, NANP, ERICH6, SNORC, ZNF696, LYSMD1, PCBD2, CCT8, STOM, TNFRSF10B, SOX12, EIF4B, TFEB, ARHGEF2, ALDH6A1,
DNAAF19, PAPSS2, PLXNB2, ADORA1, SSX2IP, DHRS3, DHCR24, STX12, TMTC3, EXOC8, CLMP, TUBB8, BLNK, CENPB, CAPS2, ATL3, DRAXIN, RNF187, SACK1A, TIMM9, USF1, ESRP2, EIF3D, GOLT1A, RUBCN,
UBQLN1, SURF4, TMEM40, MICAL2, BRD7, TCF7L2, TACC1, RTL5, RALGDS, NQO2, SMPDL3B, LIMCH1, DHPS, COL8A2, CFLAR, GTF2F2, SNAP23, SNCG, ZSCAN1, TTC21A, CD276, ARL13B, SENP8, EPS15, SOX6,
CCDC61, PERP, GRIK4, RSU1, SLC29A1, DCUN1D5, CFAP206, S100A14, ABHD2, PDE6D, ANO6, TMPRSS11F, PAXBP1, TRABD, CALR3, A2ML1, ACTMAP, SIAH1, TIPIN, ZYG11A, METTL5, CASD1, ESCO1, ZNF276, CENPT,
ATPSCKMT, EPC1, ELF3, SLC27A1, TAF8, DYNLT2B, CCDC107, ZMYND15, CDH5, EI24, KCTD3, SLC30A4, COASY, GALNT2, MNAT1, RAB18, HCFC1, DCAF16, SP1, PINK1, PARD6A, MANBAL, DOK4, RELL1, ODAD1,
DNAJC25-GNG10, SIRT3, GNB2, MAP3K12, TTC17, MEN1, RBCK1, NCS1, KCNJ13, MTFR1L, TANC1, MFN1, YIF1B, RGS3, KRT13, GDF5, SMPD2, RC3H1, ZSWIM1, POP1, CFAP276, CTDNEP1, FBXL14, HSPB3, ARHGAP17,
TOMM22, FBF1, CTSB, GATA3, WDR83OS, POMT2, HSPA12A, MPST, ZNF420, NSD2, XPO6, ITGB3BP, MXI1, ILF3, LARP4, RNF32, TMEM105, CBX7, TMED10, LIAT1, RPL26, ZNF174, FLNA, TP53I11, VAMP7,
DDX23, ZNF609, CHST15, NECAB2, NDUFAF3, POLG, YWHAH, TLCD3A, OSMR, MCM4, TMEM14C, PIP4K2B, TARDBP, ATP5PD, TNNT1, SLC25A1, ZNF587B, TOR2A, NUDT13, H4C1, ARL6IP1, MRPL54, PDXK, TMEM121, YOD1,
PCYOX1L, PPM1B, TRAPPC2, SMIM10L2B, POFUT1, SNAP47, SF3B3, MTERF4, ZSWIM4, TTBK1, DVL2, PTPN4, TMEM205, PRR14, IGHMBP2, PAK1, RGP1, CASK, DNM1, PLPP5, BDH1, LTV1, GPR19, DR1, EGR2,
COX7A2, NBEAL1, MAGI3, RFXANK, PLAGL2, ANG, PTOV1, CYP4F3, ZNF652, TNFAIP2, MUTYH, SMYD4, KIF11, GPI, NECTIN2, ZNF433, KAT5, ERP29, EOLA2, PDRG1, DCUN1D2, USP31, RMI2, JRKL, MICU1,
NMT1, ZNG1B, UBE2R2, ELP2, SLC35B4, YKT6, CCS, EFCAB6, HNRNPD, SREBF2, HIBADH, TFAM, NMD3, ITPR1, WDR53, GNL3L, RPS2, RPL22, ELK4, KCTD7, SLC34A1, PURA, C15orf62, PDZK1IP1, AFTPH,
BCL7B, SRSF5, GPC4, MTA1, TMEM43, UCHL5, IKBKG, CEP350, ALPL, TGIF2, UNG, PCED1A, SLC24A1, CISD1, ZNF697, PLBD1, KRT86, UBR4, CHST11, PRKACB, MOB1A, NPRL3, NBPF1, DAGLA, MAP1LC3B,
ANKRD33B, TRIAP1, RNF227, CACNB1, NUAK1, IGSF1, SETD5, DEPP1, USP43, CEP57, TMEM39A, RITA1, STRIP2, ITPK1, CAST, UXS1, HASPIN, LMLN, ANKRD42, ESF1, CRACD, PYURF, TRAK1, FAM86B1, NIBAN2,
FHL1, RIMS1, KIF17, TTC21B, CMKLR2, C1orf174, PIGT, GSE1, CSNK2B, PLS1, GRTP1, ZNF823, TCTN3, NCAPH2, REEP5, MYOF, RTTN, ANKRD18A, CDIP1, TBC1D9, ERMARD, TRNP1, NUDT21, POLR2A, LYNX1,
ARHGAP4, KCNH3, PXN, MOSPD3, DRC9, SHC1, CARMIL2, CHD9, RBL1, POLK, MFSD8, ARFGAP1, CRK, HOXA1, UGP2, GTF3C3, LY6G5C, CXXC1, BCOR, NAMPT, POLE4, SYNRG, SERPINB8, PRR11, YLPM1,
SGMS2, ZC3H12A, GARNL3, RAP2A, ATAD3B, TMEM160, RFX1, COQ5, DMXL1, PET100, DNMT1, LCN8, UFL1, HMCN1, IRGQ, PUM1, RPA3, ZNF721, MTDH, SRF, WTAP, ARL5B, RND2, SOX17, EPM2A,
ZNF282, PSCA, EIF3G, GPR146, ATOSB, FNBP4, EIF3H, MBNL1, PCMTD1, ERGIC2, CARNMT1, OCIAD1, NCKAP1, ANKRD52, PSMA6, SOAT1, KIF23, PCLO, SHB, JOSD2, MIPEP, QTRT1, OTUD6B, ZNF114, GNG5,
NKX3-2, ANKS1B, STX3, ICE1, PGD, PARL, COPS3, MAP3K1, PITPNM1, TRADD, CIPC, DNAAF10, COL8A1, ATPAF1, SBNO2, EGF, CDC25B, MTHFD2, ZBTB2, R3HCC1, SPSB2, SARNP, RMND1, MEX3C, USP34,
LAP3, SEMA3G, PNPLA2, FOXK1, SLC35F2, SCAMP3, MDH2, RAD23B, DNAL4, GLIS2, IFT140, RFESD, KIAA1586, METRNL, TMEM120B, ZNF775, SLC61A1, ZNF333, ZNF358, C6orf52, ZNF337, ANKS6, TK2, HEXD, ATG7,
FAM32A, RPL36AL, SBNO1, WIZ, ADIPOQ, KPNA4, PLS3, AGK, TLR6, SYNJ2, CDC6, PLXDC1, DEPDC4, PUS7L, ZNF789, APH1B, TMEM161A, TARS1, AMN1, DYNLT2, PPIL3, MARCHF1, DAD1, INPP1, ATP2B4,
BUD31, KPNA2, CABYR, CHCHD4, FEM1A, VPS72, PHKG2, MYL9, CCDC183, MGST3, MAP2K7, RNF222, ANXA1, NTF4, PRPF18, PHF20L1, AK8, TANK, ASB6, PDGFB, AOAH, PRKCZ, ARF4, RIOK3, CCNB3,
TAB3, C8orf82, EPN1, AGR3, HSPE1, USP37, L2HGDH, FADS2, DDX17, ZFAND1, SCAND3, GOLGA1, CNIH4, TIMMDC1, MDK, BAX, ZNF32, CYP46A1, PLA2G6, RPS3A, TRABD2A, PANK1, MACROD1, TMEM139, ATP2C1,
ABCC4, ZFP36L1, CAMKMT, HTR3A, SCYL1, CEP19, GOLGA5, C19orf38, CA11, ZNF44, NCALD, USP54, OARD1, PPARA, NENF, RAD9A, MRPL38, PURB, TEP1, INTS14, PKIG, GNAI1, PIN4, TEAD3, CYB561,
HHAT, DNTTIP1, ACP3, CATSPERD, GCNT3, GAN, SWT1, PSIP1, TPD52, CELF4, PDPN, OXSM, SELENOH, CCDC3, NAPA, GPAT4, IGSF9, FOXO4, MBD1, MED9, HERC1, TAB2, TOR1A, ZC3H10, TYW3,
PLAA, STK17A, CRIPAK, HNRNPR, DRC1, EPHA10, XTBD1, LRP3, TLE1, RNASEK, SPRED2, ZFHX3, ARL6IP6, EVI5L, CDC20, ZCCHC4, MUC1, NALCN, ASPH, UPK3B, ATRNL1, PRRT1B, CPD, ESYT1, RDH5,
BMP1, RABEPK, RBBP9, PBDC1, ING1, HACE1, TMEM260, TUBGCP2, DYM, MPP3, EXT1, CIITA, PPFIA4, GNB1, FDXACB1, ZCCHC7, DNAJB6, ATP1B1, PLPP3, KNTC1, ACLY, GCSH, PTPRR, USP25, EXOC3,
RNF138, CIB1, OPA3, NIPA2, DCP1B, DDRGK1, SLTM, SLC25A33, TOM1L2, DHX32, EPOR, SLC41A3, DDIAS, RBL2, ATG9A, WASHC5, SETD4, KLF3, DPM3, MED11, NR3C1, RND3, LIN37, ZNF235, BTN2A1,
TMEM222, TMEM214, PMCH, PABPN1, COQ10A, SLC41A1, SORBS3, USP35, MUS81, AK5, DNM1L, RBM6, ZC3H18, RPS13, DAZAP1, SEC61A2, CHPF, ACP6, SEC23B, ACTN1, CNPPD1, LYPD4, LSM14A, STX6, MAGOHB,
KCNG3, ARHGAP19, EIF2B2, LIN7C, FGD3, ULK2, ZNF860, MCOLN1, RAD51B, POLR3A, SRSF10, ETV6, ATP6V0B, AKIRIN1, KANK3, HNRNPH2, HSPB2-C11orf52, FOXO1, VPS35L, RAB30, LSG1, ADGRF4, ARL2BP, KCNB1, FOSL2,
PPP6R1, EEFSEC, CEACAM7, BTBD1, CAMLG, CFAP99, GDI2, ATAD3A, TCEANC2, CHMP1B, KANK2, NRXN1, FZD1, INTS12, SLC27A4, MAP1A, PMM2, TANGO2, EHD3, JMJD6, ATP2A2, HMOX2, CENATAC, TNFSF15, OVOL2,
LINS1, CAV1, COPE, TRIM58, ARLN, NMNAT2, AP5M1, ZNF383, CCNY, ESPL1, PEAK1, RPS14, KLC1, ZNF286A, ZNF500, FHL2, MMRN2, CDC42BPG, ZNF740, VPS53, AGAP1, MTA2, EEF1AKMT3, LRGUK, MOB4,
FNBP1, BOD1, CALM3, KCTD16, C1orf226, ACSL3, MSN, SLC39A1, RAP1GAP, FAM187A, CDC42EP5, MDFI, GET3, APOLD1, FBRS, CD2AP, CD22, CD34, CYP1A1, VCPKMT, INKA2, ATF3, TAF3, RBMS3, TSPYL4,
TMEM100, PRIM2, GPRC5A, FHL3, PRUNE2, CGRRF1, EMC3, TMEM144, BRF1, BCAP29, CPNE7, C5orf24, C1orf159, PER1, EPN3, ABCB10, ZNHIT3, HTR5A, GEMIN5, TULP3, HNRNPAB, CCNG2, RSPH3, SNAI1, KDM5B,
METTL8, GUK1, PI4KA, CARINH, FGFR3, CPEB1, MFF, FRS2, C8orf76, SIRT2, S100A4, TRMT1, RPS21, HNRNPH3, LMCD1, MTMR14, SLC26A11, FHAD1, INO80C, GBF1, OTUD5, SGSM2, MAGI1, ACTR2, SYT14,
SCRT1, CNGA4, AKNAD1, RALBP1, MARK3, TRIM37, COG3, HSPG2, C4orf46, MDH1B, DZANK1, ABHD17C, LPCAT3, SERINC5, CA12, TTK, LRRFIP2, TUBB, PBK, FBXO33, WDR41, ZNF497, NUP188, SEMA3A, PLEKHF2,
VTCN1, SPATS2, QKI, ADH5, FAM193B, AP4B1, FHIP1B, CLASP1, TMEM68, NKAPD1, BANK1, BBOF1, NAPEPLD, MAPK1IP1L, PDIA6, ARMC5, ARMH4, BHLHE41, MRPS2, CHCHD10, TROAP, SDCBP, NHERF2, CCDC57, TP53,
HEMK1, METTL17, DNAJC17, MICOS13, LIG1, TPGS1, TADA3, TIMM44, NOTCH1, MAPRE1, LYPLA2, DYRK2, ZNF749, APC2, ATP6AP1L, NTS, TRIM8, NKIRAS2, UBXN11, PIERCE2, CDC5L, ACOX3, ZC3H11A, LARP4B, ZFP91,
PRDX1, LRRC42, FASTKD1, MOSPD2, STRADB, BRPF1, PROKR1, WDR73, MORF4L2, SLC22A4, AHI1, SLC35E2A, FAF2, AARS2, OTUD7B, SLC35D1, CYB5D1, CXXC5, GRB7, PHLDB1, LLGL2, SH2D6, PLAC1, CCDC124, DNAJC5B,
C6orf62, PRRT2, SLC25A51, NUDT3, WDR36, ZHX1-C8orf76, SMARCD1, CCNT2, NAGK, NOG, LYPD6B, ACADM, RABGEF1, LSM12, BET1, GALT, ODAD3, MNS1, DDX19A, TMEM60, LRIG1, WDTC1, TOGARAM1, SCAF8, TTC33,
RAB2B, MYG1, CCDC85C, EPS8L1, PLK4, TBCC, RPL41, GPAA1, PHC2, TMT1A, REL, KLHL28, PPP1R13L, NOM1, IREB2, LGALS8, ARHGEF1, TBC1D15, TAF4, C3orf62, CEP76, SPARC, TSNAX, TLE6, NSMF,
KDM4C, INCENP, E2F5, ANKRD2, CARD8, FKBP4, TM9SF3, UPP2, CCND3, ZFAND6, PUF60, SGPP1, TOP3B, USP3, ECH1, BCKDK, RBM38, SLC35A1, CCDC117, USPL1, UBTF, LMBRD2, TBC1D8, NSUN5, TEF,
MAGOH, SRGAP1, BCAS2, CFAP90, RETSAT, TMEM9, MTMR12, STX2, CDS1, C13orf46, METTL23, RFX4, NEK9, GLUD1, MSL2, PER3, RAD52, RPS6, ZNF841, FTO, VARS1, RPE, SFXN4, ACP2, RNASEK-C17orf49,
EBF3, SLC9A6, PPAN, CBLN3, PUSL1, HDIP1, PSMD11, TEKT1, SSRP1, REEP3, PIH1D2, AZIN1, NECAP1, C18orf21, HDAC6, STXBP5L, ITGAE, SPOP, SFT2D3, HDAC8, FCHSD2, ZNF668, ETFA, RBM4B, ZDHHC9,
UNC79, LSM5, ACTR3C, UBE2Q1, TTC32, SNRNP27, CENPU, SLC2A10, ZNF585B, PPP4R2, EIF5A, ZNF624, FAM81A, LMNTD2, ZNF77, DMAC2L, NOP58, ARHGAP29, DENND5B, NR2E3, PSD4, GTF2A1, DCAF17, CALHM3, RLIM,
ANKRD24, ZNF23, CEBPA, ZNF287, PMVK, P4HTM, TMEM201, TRIM69, UPF3B, RIC8B, NECAP2, PRKAB2, MAPKAPK3, OSBPL10, IFFO1, MBLAC2, NAA60, GALNT9, ERP27, KMT2A, ZNF701, GGNBP2, GALC, PSME3IP1, ZBTB37,
UBE2D1, PADI4, WDR12, EEF1G, CACHD1, CFDP1, TMEM191B, BAZ2A, TYW1B, CEP135, TICAM2, FTH1, PHB1, PCYT1A, ARID4A, ME1, CUTA, PSMB5, SHISA4, MAP2, EGR3, EMP2, LIN54, GRM1, NRF1,
BNC2, RGL2, CFAP184, GSTZ1, SYT5, FLVCR2, CYLD, SUFU, RNF215, NDRG3, SLITRK6, FOXP1, ZNF223, MLST8, TMEM131L, COA3, CCDC88C, SLC37A2, SENP1, XPC, UBE2O, TRAF7, MRPS31, LTBR, USP8,
RBM20, C14orf119, CRADD, DCUN1D4, PPP2R3B, RAB43, RPL27, TBPL1, SAXO1, HOXA6, PRMT3, MIOS, BBS5, IL20RA, SPATA1, RHOT2, CASZ1, ZNF277, C11orf71, TSPAN1, CACNG6, NUDT15, CCDC190, LTBP3, DENND4C,
TCF7, SLC19A3, SEC31A, ALDH7A1, DOLK, ZIC2, SNRPA, ZSCAN31, DRAM1, SEMA6A, KLHL24, ZNF709, MRPL11, IQSEC1, CCNG1, NAT1, CHMP1A, DCDC2, ZNF805, ALKBH5, TGFBR3, B4GALT5, ERBIN, CDCA7L, EIF3E,
TTC9C, RBM15B, PTBP3, HROB, PFAS, HSPBAP1, FGGY, DPY19L4, MOV10L1, ATP7A, U2AF1L4, RFC3, PSEN1, PTGES3L, MASP2, PHOSPHO2, KCNIP3, SSR4, TAPT1, ZNF710, CDKN2A, KRT15, ERG28, RUVBL1, RHOT1,
MLYCD, BZW2, CFAP97, AAGAB, ELAVL1, P4HA2, BAP18, DDI2, UQCC4, EGR4, UBE2L5, SYNCRIP, DAG1, EXOSC8, EXOSC10, PYGL, SQOR, SHOC2, TSC1, DCP1A, GPR17, RAB21, FOXO6, PNN, TEDC1,
GALNT10, TICAM1, EMP3, PPP1R15A, SPHK2, ZDHHC4, HYCC1, SEC22B, STAU1, NHSL1, TRAPPC14, ZNF324, EDRF1, RPL29, ADAMTS3, NMRK1, MIEF2, PABPC1, DTWD1, NR4A3, UBFD1, GPR180, VDAC3, MED18, RASSF1,
ZNF107, SEC63, NRAS, ERBB3, VPS26C, FGF5, E2F6, SLC25A20, TRA2B, TICRR, TP53TG5, CHCHD5, PREP, STK36, LACTB, BNIP3L, SAMD4B, TMPRSS7, LRG1, CNOT8, NRBP2, SPACA9, PIK3CA, UBASH3B, AP1M2,
REPS1, LASP1, JRK, PAFAH1B3, TMEM230, ANO10, SUSD2, ALG6, AKT3, CCDC90B, ABCA3, DOCK8, FANK1, MTHFSD, EIF1AD, TRIT1, KIF18A, SLC30A7, THAP10, CCDC198, HLA-DMA, PAIP1, RERGL, EML1, SLC36A4,
COX6B1, AGBL3, SMAD6, WDR82, CEP83, VEZT, E2F3, HNRNPU, SLC36A1, FSIP1, TPRG1, ELL, RHOBTB1, RPTOR, CLDN7, NUDC, SZRD1, FOXJ1, CTNNBIP1, SIPA1L1, ODF2L, PPP1R13B, NDEL1, KIF18B, TRAF4,
PDCD5, CORO2A, NUDT2, C2CD4D, ZBTB1, C20orf96, ZNF654, PSMB7, TAOK3, CCDC160, MAPRE3, PRPF19, VRK1, CD82, TMEM256-PLSCR3, DCAF8, TTC23, UHRF2, SUN3, JARID2, GCFC2, APBA3, SYTL1, GATB, HSPA1B,
CDK5RAP1, HDAC1, SH3KBP1, DCAF7, DNAJC14, RHBDF1, MARCHF8, UBA52, ATG101, PLPP1, MATN3, USP13, DOP1A, FA2H, GPR157, HSPA6, ADAM22, PPP2R1B, KDSR, CAP1, PPP1CC, CIB2, NEURL3, NUTF2, PARPBP,
NFS1, BPNT1, TIMM17B, CDC40, TENM3, COX7B, TOMM7, ZNF585A, RNF130, TUBGCP5, MAOA, ATXN2, PLA2R1, TCF12, CYP4F12, ARAP2, TTLL5, NFKBIL1, SLC25A23, ZMIZ1, BLTP1, ALG11, COQ3, TIGD4, ANAPC2,
CSTF2, ITPRID2, TPK1, JADE2, ABCF2, EFNA3, THOP1, ZCCHC14, ALDH3B1, UBR2, PALM2AKAP2, AGL, VRK3, PEX1, MPC1, NMU, CCDC34, SLC25A11, DCAF6, PTPRD, SRPK1, GLI2, SRSF9, JKAMP, PPM1H,
SMC5, GPT2, ITGB5, FGD4, TARS2, P2RX7, RNF217, ZNF549, FAAP20, MZT2B, ZNF589, TLCD3B, GLDN, PHF1, OTUD1, TBXA2R, BCL9, AURKA, BIVM, BHLHE40, ELL3, PPP1R16A, CHCT1, IQCE, PLAAT3,
RAB36, THAP2, ZNF84, AP2S1, ACAP1, VILL, CLOCK, TFE3, C11orf68, TMEM129, NAGA, RRN3, RAB10, ATP8A1, CMBL, POLR3H, KDM5A, SCAMP4, CASP9, KLK13, ABCF1, C1QL4, GRAMD2B, ARRDC2, CALD1,
RTKN2, SUB1, ZNF146, XPOT, GOLIM4, RPL9, TUBA4A, HSPH1, C5orf67, TBCD, SGK3, MYO15B, AADACL3, TPPP3, ARHGEF19, STRN, LYPD5, ACBD5, WDR25, ZBBX, ASTE1, KMT2C, KLHL12, WASHC4, SAXO4,
DNAJB13, BMS1, GTF2H1, CHAF1A, ZNF503, YARS1, AEBP2, KDM1A, MAGIX, COQ6, BRCA1, TUBGCP6, NOCT, NADK2, CRYZL1, TNFRSF21, CCR3, PIP4P2, PDK2, TMEM170A, PDE7A, TMOD3, TEAD4, FOXJ3, ZMPSTE24,
MOV10, SPRYD7, KIF1B, GART, DYNC1LI2, MIEN1, IFT172, MPZL3, TMEM223, NCK1, ROBO2, BLMH, ZNF839, BUB3, DBNDD2, MED15, CLCC1, SHTN1, PGR, GIPC1, CDCA8, STAT5A, CCDC174, PLEKHO2, SLC35F5,
SPPL2B, UNC13D, CRY1, CCDC78, TDP1, TENT5C, CORO1B, UMAD1, EPRS1, FLNB, PPP1R3E, MSL1, RNF141, CD46, RAB11FIP2, CHRNA1, TBKBP1, LRRC59, LEO1, POFUT2, SLC25A53, CLNK, PHF5A, ARIH2, GOLPH3,
SIVA1, SP4, ZNF41, TMEM183A, GBP2, PPM1N, UBXN6, UBE2K, SELENOM, NEDD4L, GFOD1, GOSR1, ENO1, YME1L1, UBN2, WDR38, LTA4H, INPP5B, DPP3, CPOX, DDX1, APLF, CBX6, SLC25A36, LRRC8D,
STKLD1, USP4, COPZ1, MS4A15, SLC35D4, COMMD6, CD180, RRM2B, INPP5A, SKIDA1, RTF2, MAD1L1, SDHD, RANBP9, DLAT, FMO4, LRSAM1, IFNL1, TMEM70, GALNS, CYRIB, PES1, ONECUT2, UTRN, VRK2,
TUBB2A, SUPT3H, ASB3, DNALI1, DIP2C, CEP126, ATP5MJ, FAM151B, COA4, TXK, SEMA3B, GPHN, GTPBP2, SMCO4, RAPH1, RAB1B, CCDC33, ZMYM2, PSME2, ANKRD28, SLC10A3, BAG1, COX19, LZTFL1, DBP,
MGRN1, CCDC43, FXR2, TMBIM1, SLC47A2, ABHD11, BAZ1B, PLEKHB1, CMC4, AKAP8L, RPL19, SVIL, ABHD18, C14orf93, CXCL16, MMP14, ZNF776, TXNDC15, RBBP8, DUSP8, TPR, USP30, SLC6A6, CPAP, MYL6B,
UBIAD1, INTS3, DGKA, HSF1, MERTK, TIGD6, LTBP1, WARS1, PSENEN, TDRD3, PRR36, ARIH1, TMEM210, SNX5, CISD2, OPN3, ZNF699, CLN8, RALB, RINT1, BCAS3, MAP3K9, ATF7IP, ZNF692, PRKN,
TEX38, LYRM4, ZNF263, MVB12B, BMPR1A, RPL35, MRPL50, SBDS, HNRNPA2B1, EHMT2, POLR3F, PPIL6, HDHD5, RCOR1, CCDC171, CFAP100, CLDN4, OR7A5, SPON2, LRIG2, NQO1, FAM177A1, CISD3, FAF1, ATRN,
BCAP31, ATG3, GPATCH2, SERTAD1, FAM168A, MRPL55, CAMSAP2, ADGRE3, WDR27, PTCH1, CHRNB4, TRMT2A, RDH11, PIMREG, ATP7B, TMPRSS13, CPLX3, FOLR1, TMA16, GDPGP1, TMC8, SATB2, PIGF, NOLC1, FZD6,
CFAP69, MBTD1, SREK1IP1, TCEAL9, RBMS2, KLHL38, SLC25A45, AMOTL1, EIF2B3, MAP4K3, ILF2, TBL1XR1, CLBA1, ZNF540, TTLL12, MPI, U2AF2, SEC22C, TRMT61A, CCAR2, BAG3, MAF1, RPN2, PIK3R2, PTPN13,
RARG, DCAKD, HBS1L, CHCHD7, C6orf120, TMPRSS4, DAB1, PARP4, SEMA3C, ABCE1, H2AC20, SPTBN1, PORCN, ARHGAP1, HSPA8, TEPSIN, RAP2C, POLI, ELAPOR1, MTERF3, SOCS5, PLAT, DALRD3, MT1X, NDUFS7,
PPP2R1A, GPSM1, FAM13A, VAT1, ADAM11, BLOC1S1, ANP32B, ARHGAP11B, U2SURP, PANX1, MYO1C, EIF5B, DOCK5, TSPAN6, PBX1, CTU2, AP4E1, AHCY, DYNLL1, ZNF10, LRWD1, AP1M1, MRPL28, ZNF554, GULP1,
BAP1, MPP2, MED24, POLR1C, IPO4, PLEKHO1, ACBD4, DCUN1D3, OTUD4, DNAJB9, COLGALT1, GALK2, DRAP1, COL5A2, CEBPB, SLC35E2B, RAB39A, PRSS36, MRPS10, CLP1, RAB8A, ESRRG, SLC9A5, FAM234A, ADAMTS6,
ZSWIM2, API5, TFAP2A, GATA4, SLC25A35, MUC15, FBXO8, SCAF4, NOS3, HADHB, PIPOX, DDR1, RASSF6, BRF2, VPS33A, SMC4, UBE2M, TMCC1, TMEM59, ELK1, AMPD3, HOXC6, OSBPL3, IPO5, SS18,
PPP3CB, VPS26B, RHOF, NUFIP2, CHLSN, PTP4A1, AP1AR, SEPSECS, GJB3, GSN, ANKHD1-EIF4EBP3, TNIP1, TCTN2, PRUNE1, ISCA1, KRT8, GSK3B, GAS2L1, FRMD4B, ATP1B3, ODF2, WBP2, TP53BP2, ZSWIM7, PRPF4,
PRDM10, TMEM50B, CENPF, MNT, BCL9L, MAPK8IP2, RNF43, RHOA, REV3L, INO80, H3C1, RILPL2, KDM2A, RGS9, TRDMT1, DDA1, CHN2, EXOC6B, GALNT16, CLTCL1, CC2D2A, FSD1L, SH3GLB1, ZBED5, AVL9,
EIF2D, CISH, ARID5A, SLC6A8, DKK3, EFCAB14, ZC3H15, DNAI7, WIPF2, TNXB, RTL6, ZNF449, NOL8, CAD, OXSR1, NIPBL, THAP5, VSIG10, DNAH12, TSR3, GET4, PAFAH1B1, SFXN5, GNL1, MTMR10,
ZNF461, AHCYL2, ACSM3, PSMC3IP, TTI1, CNNM4, PATL1, CASKIN2, DNAJB1, ZC3H3, USP28, ATP5F1B, AMPD2, TIMM22, BECN1, DDX59, AP5S1, DISP2, CBARP, NUP93, GPSM3, ERLIN2, XDH, BIN3, RPS15
